# Mesenchymal progenitor cell, Adipose tissue

Organism: Mus musculus
Source: CellMarker 2.0
Tissue: Adipose tissue
Condition: normal

Marker genes (2):
- Cd34 (CD34 antigen): experiment (PMID 32286228)
- Atxn1 (ataxin 1): reported as Sca1; experiment (PMID 32286228)

Cell Ontology: CL:0000134
Papers: Single cell transcriptomics identifies a unique adipose lineage cell population that regulates bone marrow environment. eLife 2020 (PMID 32286228)
